Gene list: Mouse Motor Cortex-cluster-Layer 5-6 Glutamatergic Neuron, Near-Projecting 2
Species: Mus musculus
Database: Enrichr library Azimuth 2023
Set type: marker genes of a cell type
Resource: https://azimuth.hubmapconsortium.org/

Genes (9):
GM26883 Gpc6 Grik1 Nxph1 Sema3e Stxbp6 Sv2c Vwc2l Zeb2
